Organism: Homo sapiens
Source: Enrichr library Rummagene signatures
Set type: gene sets mined from supplementary tables of open-access papers
Resource: https://rummagene.com/

Labelled down (899):
NHERF1, SFRP1, SARM1, KIT, CRYBG1, BIRC5, CSF2RB, SPP1, PAPPA2, HMGB2, AK5, BUB1B, CCDC3, CAT, ADAMTS9, CCNA1, CCNO, RAD51, SORBS3, PTGER2, LOX, BRCA1, CD248, RYR3, DERL3,
ACOT2, BLVRA, PCSK6, THBS2, WWTR1, TMEM97, CLDN4, MICA, PAPPA, JPH2, SERPINF1, PTPRU, SLC25A43, ESPL1, ITPR3, CDA, CGREF1, PPP1R3C, BMP6, DAAM2, CDC25A, DPYSL3, GINS1, TFEB, MAGEL2,
FABP3, TRIM65, FBN2, ABCB6, IMPA2, CORO2A, PKDCC, CDC6, PLCB2, NOTCH2, AQP1, KCNQ3, CCL7, ZNF395, NIPAL3, CDC7, BEND5, OPLAH, NNMT, TMEM35A, KIF4B, SYNC, CMPK2, SCARF2, SPC24,
RGS4, IGSF11, ITIH5, CDC45, ST6GALNAC1, PLAAT3, ADPRH, PCDH10, GCNT1, TNFSF4, CENPM, OAS3, KIF11, APOBEC3B, SPOCD1, RPH3AL, DSG2, ADGRB2, PM20D2, PCDH20, REN, PLPP3, H6PD, LGR4, FGF10,
FANCG, FKBP10, ABHD14B, SUN2, MAP3K7CL, CHST3, EPDR1, PDE4A, DOCK5, DOCK11, CBLN2, TANK, PARP9, STON2, CREB3L1, DDR1, SLC43A1, NDC80, RBPMS2, PDLIM2, MPZL2, DNASE2, APH1B, FAM131A, ZNF467,
FBLN5, AFAP1L2, SCN3B, MCM7, PITX1, AK4, VTN, TBXA2R, MAPRE2, DYNC1I1, PALM2AKAP2, RRM1, RAD51AP1, CDC20, HPSE, ESCO2, PKMYT1, CDCA2, MBNL1, SERPING1, HPRT1, CCDC80, ST6GAL2, SERPIND1, AURKB,
CES1P1, CUL9, PNMA8B, APOBEC3F, SRPX, GBP1, CD209, PTX3, MT1X, POSTN, EVC2, TM7SF2, UBASH3B, PSTPIP2, FBN1, LDB2, SAPCD2, CDT1, CDCA7, ADGRG1, SYNGR1, PKN3, ZGRF1, ST3GAL6, CDK14,
CDH24, PTGER3, FBXO21, PCDH7, EMP1, SEMA3F, RAB11FIP1, SLFN11, CTNNAL1, SFXN2, GSTM4, CSMD2, CCNF, SLC1A1, RACGAP1, DLGAP5, SULT1A2, LGALS3BP, PRC1, TMTC1, E2F8, CNTN3, KLHL13, OAF, ACAT2,
KIF14, HMCN2, TGFBR3, GSAP, STING1, RNASEH2A, FAXDC2, LITAF, TGFBR2, IGFBP5, SELENBP1, CES1, TACSTD2, OSBPL5, MRAP2, STAT6, SSH3, KIF22, ABTB1, CDK1, GBP2, TGFB1I1, AEBP1, ART4, FANCI,
ACKR3, MCM4, TIMP3, CLU, WDR76, AS3MT, COLGALT2, RIPOR2, COL1A1, MARVELD1, CNTN1, SHCBP1, ZDHHC15, OLR1, DBNDD2, COL6A1, CADPS2, TNS1, CDCA5, SNED1, APOBEC3D, CDH4, RECQL4, ADAM23, PNMA2,
SIRPA, C2CD4A, VSIG10, PTN, THBD, CD14, MICOS10-NBL1, RMI2, THSD4, ACTG2, TRIM14, NCAPD3, CERKL, GALNT1, KNTC1, P3H2, ASTN1, PTGES3L, COL5A1, NUP210, DNA2, MRC2, PBX1, EMP2, ARHGEF10L,
GALNT6, THEMIS2, UCP2, RNF144B, ADAM9, FLNC, CHTF18, C1QTNF6, RADIL, ECE1, SLC9A9, MPP2, MYO7A, ERBB2, KIF15, PPP1R3B, MFSD2A, NTNG1, ACSL3, NEK7, NDRG4, NYNRIN, ASPH, TPM2, NEXN,
ME3, PCDH9, USP1, GPR176, EXOC3L2, LPAR5, UBALD1, GDF6, STEAP1B, STEAP3, NCAPG, NRK, IRF6, MAPK13, MAD2L1, FANCD2, E2F1, SLC29A2, MCM6, LY6H, PITPNM1, HTR1B, CCDC136, TRPV2, TMEM150C,
ATPAF1, GATA6, CADM1, WDR24, ABCA2, STC2, IL17RC, VCAM1, SLC12A8, PPM1J, BORA, ARHGAP4, PLP2, MYBL2, KCNJ5, LYPD6B, SLC46A3, ENTPD3, KRT18, GRIN3B, TEK, LMNB1, SACK1D, CLCN3, FZD2,
ARHGAP20, FOXC2, CD44, ARHGAP10, LUM, ZNF655, CEBPD, EHHADH, PCSK5, NUMBL, SLC7A5, AK4P3, KCND2, LCP1, CLDN1, MGLL, BST2, MDFI, PRR11, GPC6, VDR, ELFN1, SCN5A, EHD2, ZNF367,
E2F2, EVA1C, STIL, EMP3, SLC7A2, QPRT, ATP10D, HIF3A, INA, MOV10, SDC4, SH3BP1, EGFR, TMCC3, DOK3, GTSE1, P2RX7, MALL, GATM, MCM2, ANGPTL4, ERLIN1, BMP3, BUB1, GNA14,
FOXL1, CEP55, GMPPB, CLSTN3, ARHGAP11A, PLXNA4, APOBEC3G, ASF1B, EMB, PFKP, TINAGL1, TDRKH, DTL, SPC25, HELLS, ST8SIA6, CCIN, ALDH6A1, TOP2A, ASPM, NT5C, PRPS2, DDIT4L, ADCY7, LLGL2,
DARS2, ENO2, COPZ2, PHYHD1, SKA1, CD6, ADAMTS12, PALLD, KRT7, FAM81A, MXRA8, GGT7, ACRBP, VGLL3, VASN, TENT5B, GPR37, CCNA2, KLHL21, GINS2, PCLAF, PDGFRL, SYNE1, CAPN5, BRINP1,
JMJD8, ARHGAP24, CYBRD1, UBE2C, GPR162, HMGA1, NTRK2, DHFR2, HMMR, MEGF10, TMEM100, TPBG, CENPF, RAB34, TRPA1, TNIK, PLAUR, SLC16A9, CLMN, TBL3, ARHGEF16, CENPE, HMGCS1, SPAG5, NLRP1,
SYNE3, DNMT3B, CHEK1, TNC, PDLIM4, THBS3, CSRP1, IL33R, PCDH18, CLDN23, HSD17B8, GFPT2, FRAT1, CEP128, UNC13D, GALNT5, TPST1, GALNT17, EDNRB, KLHL4, CDCA3, KDELR3, FIBIN, NEIL3, PDLIM3,
ATAD2, SERTM1, NCAPG2, EFEMP1, TACC3, KIF18B, REPS2, NEFM, FOXM1, JAK1, ADCY3, FXYD6, LMNA, IL27RA, POGLUT3, KIF24, LRRC17, KIRREL1, TIMELESS, MAP3K6, CR1L, CGA, HASPIN, SHISA4, MCM10,
FAM20C, EXT1, BCL6, SKA3, SULT1A4, ZNF185, POLA2, ISG20, APOBEC3H, CAMK2B, NPTX2, ST6GAL1, PLD1, SLC2A10, GSTT2B, ST6GALNAC2, PDLIM1, MEIS2, KIF2C, BOC, STAT5B, KIF20A, RICTOR, CR1, ABR,
CCDC8, ZBTB16, LRIG3, IGSF8, MKI67, MCM5, ADD2, ADRB3, PCSK9, RASGRP2, CPA3, ABO, ADRA2A, RASL10A, PHF19, GAMT, TUBA4A, WWC1, CALN1, TMOD1, PHETA2, HHIP, KIF4A, MARCHF4, LRP1,
RAD54L, SLC14A1, INSIG1, MOB3C, DLG3, PLA2G3, SEZ6L2, AMPH, CDCA8, LYVE1, GIPC3, PIMREG, PRR16, MACROH2A2, TGM2, PARP4, POLQ, DUSP16, MELK, MAN2A1, TAGLN, GPAT3, CCNB2, MYRF, NPR1,
DENND2A, MIS18BP1, PAN2, OBSL1, PLCL1, CCNB1, RHBDF1, ANO5, RGL1, TNS2, PLVAP, C1S, LPIN1, P4HTM, GPC1, ITGA4, SOX9, SRC, OIT3, PRKCD, SV2A, STBD1, HSPA12B, TCF19, TTK,
KIF23, GAREM2, WNT5A, HOXC6, SULT1A1, PLAU, NLRX1, KRT80, COQ8A, POLE2, LOXL1, AGFG2, CPA4, EFEMP2, NCAPH, CCN1, CCR4, TMEM63A, AXL, ACY1, PLXDC2, ACTBL2, EXO1, PDGFRA, P3H3,
EHBP1L1, MYO1C, UHRF1, CDO1, DDX11, UGDH, GPRC5C, KCNB2, MASTL, IL6R, ACOT11, AKAP12, TRIP13, MASP1, NAAA, CDKN3, PODN, OLFM1, KCNK6, OPCML, TEX15, PRIM1, MELTF, DDX12P, B3GNT8,
SLFN13, POPDC1, F2RL3, ID4, BCKDHA, BMPER, ADGRF4, VAT1L, PLEKHA6, CENPA, IMPDH1, CNN1, PBK, ACADS, HMGN2, FZD4, DGKK, BDKRB1, WEE1, EMID1, CAND2, DCLK3, DIAPH3, VEPH1, PSRC1,
NPPC, GAL, FERMT3, GSDMD, RAI2, PYCR1, PDK4, NUSAP1, COLEC12, ATG2B, CDHR1, PYCARD, OSBPL6, ACOT1, PVR, SLC39A14, CCNE1, SPON2, TRIP6, BLM, NUDT4, SHISA3, TK1, CAMK1, KRT19,
DEPDC1, VWA5A, MFAP2, DKK1, SPATA20, GLDC, GALNT2, PRKD1, SGO1, SLITRK4, CACNA2D1, DTX3L, PLAT, ZBTB42, TBX18, NSG1, CREB3L4, THY1, ELOVL6, TYRP1, GGTA1, PTGIR, ABI3, SORBS1, CERCAM,
AURKA, MYOZ2, CAPG, MEST, TMEM178A, NBR1, NAPRT, GPR39, MME, MSN, CPXM1, S100A6, GBE1, SGSM1, SEMG2, LRRC8E, FGF1, MEGF6, NUF2, NOS3, PELI2, CDKN2C, CLSPN, LRP8, GBP3,
HJURP, SYT9, UNC5C, SUSD5, FKBP5, POLA1, STEAP1, TMEM163, SEMG1, RRM2, HK2, ITGA3, HBP1, MSC, STYK1, C7, TYSND1, GLT8D2, RSPO3, TPX2, SLC43A3, MICB, CBR3, ANTXR1, COL16A1,
GLIPR1, SLC27A3, CCNE2, SLIT2, CD38, CKAP2L, CDC25C, ETV1, KNL1, SMC2, ARSI, TMCO6, DERA, SCG2, PLK4, DGKA, POC1A, CLCF1, DPP7, IL15RA, KIFC1, LY6E, KHK, SLC30A3, NDST3,
SUV39H1, HEY1, P2RX4, DEPTOR, KAZALD1, SEMA3A, TYMS, NBL1, KCNH7, SULT1A3, NEMP1, BDNF, FANCA, MT2A, ZNF202, ADGRL3, PCDHAC2, GALNT16, UACA, MAP1A, PLK1, ST8SIA2, TMPO, CDC42EP4, GPRC5A,
CHAF1B, ORAI3, CRHBP, DHFR, GSTT2, WNK4, MYL9, L1CAM, SCARA3, SGMS2, MYO1E, CD68, ANGPT1, STMN2, COL1A2, ADAP1, SLC16A1, TROAP, ERRFI1, COL5A3, GLIPR2, ELAPOR2, SETD6, PDGFRB, SLC22A16,
UBA7, ANKRD1, MAMLD1, KLK6, DDX11L8, NCAPD2, ARHGEF39, TUFT1, KRT8, CCN4, ARSJ, LRP11, FXYD6P3, RTN1, AIFM2, SPSB4, PRSS23, CENPU, ARAP2, POLD1, GALK1, KCNG1, SLCO3A1, MEIS1

Gene set: PMC8664294-elife-70992-supp2.xlsx-D Venn-p3 CHIR Down
Study: PMC8664294
